GO term: positive regulation of ascospore-type prospore membrane formation
Species: Schizosaccharomyces pombe
Database: Gene Ontology annotations
Description: Any process that activates or increases the frequency, rate or extent of formation of an ascospore-type prospore membrane.
Identifier: GO:1903024
Synonyms: positive regulation of forespore membrane biosynthesis; positive regulation of forespore membrane formation; positive regulation of FSM assembly; positive regulation of FSM biosynthesis; positive regulation of FSM formation; up regulation of ascospore-type prospore membrane assembly
Parent terms: is a positive regulation of cellular component biogenesis; is a positive regulation of cellular component organization; is a positive regulation of ascospore formation; is a regulation of ascospore-type prospore membrane formation
Regulates: positively regulates ascospore-type prospore membrane formation
Aspect: biological process
Evidence codes: IMP mutant phenotype

Genes annotated directly (1):
- dma1 (mitotic spindle checkpoint ubiquitin ligase Dma1): involved in, IMP PMID:20980623
